# utilization of carbon source: absent (lactate)

Organism: Saccharomyces cerevisiae S288C
Source: Saccharomyces Genome Database phenotype annotations

Genes whose perturbation gives this phenotype (9):
- ADK1 (adenylate kinase ADK1): null, classical genetics PMID:18433446
- FLX1 (flavin adenine dinucleotide transporter FLX1): null, classical genetics PMID:28404662
- HEM4 (uroporphyrinogen-III synthase HEM4): conditional, classical genetics, permissive temperature (30°C) PMID:5584564
- JEN1 (monocarboxylate/H+ symporter): null, classical genetics PMID:11536335
- MTM1 (Mtm1p): null, classical genetics PMID:28404662
- ORT1 (Ort1p): null, classical genetics PMID:28404662
- PET8 (Pet8p): null, classical genetics PMID:28404662
- SFC1 (Sfc1p): null, classical genetics PMID:28404662
- SWF1 (palmitoyltransferase SWF1): null, classical genetics PMID:21383992

Parent terms: is a utilization of carbon source: absent
